# CAL12T

Organism: Homo sapiens
Source: Harmonizome dataset CCLE Cell Line Gene Mutation Profiles
Set type: cell line
Association: gene-cell line associations by mutation of gene in cell line
Measurement: gene mutation by hybrid capture sequencing

Genes (145):
ABCC4, ACSL6, ACVR2A, ACVR2B, ADAM17, ADAM28, ADAMTS19, ADAMTSL3, ADARB2, ADCK1, AKAP12, AKAP6, AMER1, AR, ARHGAP29, ASPH, BIRC5, BRAF, BRSK1, BTG1, CACNB2, CAMK4, CARD10, CEP43, CLTCL1,
CNTN1, COL14A1, COPS5, CREB3L2, CSF1R, CSMD3, CXCL12, CYP17A1, DBN1, DCLK1, DLC1, DNAH8, DSTYK, DYRK2, EIF2AK4, EIF4B, EIF4E, EPHA5, EPHA6, EPHA7, ERCC6, FBN1, FBN2, FGFR2, FGFR3,
FLI1, FLNA, FMN2, FN1, FOXP1, FRAT1, GAS7, GPR137, GRIA3, GSK3B, GUCY2C, HDAC4, HECW1, HIF1A, HNF1A, IL21R, ILK, ING1, IRF4, KAT6B, KLK7, KMT2A, LAMA1, LRP1B, MAF,
MAML2, MAML3, MAP2K5, MAP2K6, MAP3K1, MAP3K14, MAP3K20, MAPKAPK3, MAPKBP1, MCM3AP-AS1, MFSD2A, MPPED2, MSH3, MTMR11, MYCN, NAV3, NCAM1, NEK3, NFKB1, NR1H2, NSD3, NTRK3, NUP214, PAPPA, PAX3,
PCDH15, PDGFRA, PGGT1B, PGR, PI4K2A, PIK3C2G, PPARGC1A, PPP1R3A, PREX2, PRKCI, PRKDC, PTPRD, PXDN, RASGRF1, RBPJ, RICTOR, RIF1, RIMS2, ROBO2, RPS6KA5, RPS6KL1, SMARCA4, SPEG, SPEN, TACC3,
TAOK2, TCL6, TFG, TGFB2, TIAM1, TMEM123, TNRC6B, TP53, TP63, TRIM33, TRIO, TRPS1, TSC1, TTN, UNC79, VEGFC, ZAP70, ZBTB16, ZNF423, ZNF608
